Gene set: cell-cell junction
Species: Homo sapiens
Database: Harmonizome dataset GO Cellular Component Annotations 2023
Description: A cell junction that forms a connection between two cells; excludes direct cytoplasmic junctions such as ring canals. (Gene Ontology, GO_0005911)
Link: http://amigo.geneontology.org/amigo/term/GO:0005911
Set type: cellular component
Association: gene-cellular component associations from curated gene annotations
Measurement: association by literature curation

Genes (300):
LIMS2, SNAP23, SORBS1, CLDN20, AJM1, SHROOM1, BAIAP2L2, CDHR3, CRB3, COL13A1, B4GALT1, AHNAK, OPALIN, CEACAM1, CTNND2, CADM4, MAPK15, BAIAP2L1, CNKSR1, CASK, VCL, FGFR4, PDLIM5, PARK7, TMEM47,
HMCN1, MYADM, SHROOM4, CDH4, CDH1, CDH9, FLRT2, PECAM1, RAP2C, MYO1E, DLG3, TIAM1, PRKCI, WNK3, MSN, GJB6, CDH7, PVR, KIRREL2, CTNNA1, APC, DLG2, LLGL2, AJUBA, KAZN,
PATJ, PARD6G, DSG4, PAK2, CYTH3, IGSF11, NOTCH1, GJA1, FRMD5, ANXA1, TEK, FAT1, VANGL2, CDH8, CDH13, TLN1, PDLIM2, DES, CDH15, LDB3, EIF4G2, CNN3, ESAM, SHROOM3, LIN7C,
S100A11, SMAD7, GJB2, DCHS1, JAM3, PERP, RPGRIP1L, RDX, BMPR2, FGFRL1, CDH26, NF2, CDH11, TRPV4, CADM3, NPHP4, SHROOM2, LIN7A, CDC42EP4, PDZD11, CDC42EP1, CLDN4, CDC42BPB, KRIT1, MPP1,
PDLIM7, NECTIN3, BAIAP2, MAGI1, CDH22, RASIP1, CLDN11, FAT2, AJAP1, PRKCZ, VSIG10, CD53, TMOD3, RND1, DLL1, PKP4, ZYX, PTK7, STARD10, FOXM1, PNN, LIMD1, GJC2, ADGRB1, CLIC4,
CXADR, TJP1, CRB2, PARD6A, PPP1CA, FERMT2, NRAP, GAB1, PRICKLE4, CCDC85B, LLGL1, ILDR1, ANXA2, CTNNA3, FLNA, PALS1, PAK1, JUP, CDH10, DLG5, JAM2, CDH17, PTPRU, MYH2, AMTN,
MICALL2, ARVCF, STX3, AQP7, CDH2, HEG1, CLDN19, RAP1B, PCDHGB4, CLDN25, KIRREL1, PDLIM3, PTPRJ, PKN2, PLPP3, CTNNB1, SIRT2, CCDC85A, NPHS2, CCDC85C, RAP2B, DSG1, CDH5, STEAP1, FLOT2,
GJA5, LRRC7, CDH12, PKD2, VEGFA, KLHL24, PDZD2, CLDN3, POF1B, ADD1, CTNNA2, MAP2K2, TNFRSF25, PKP3, CTNND1, LIN7B, CNOT12, DSP, GRHL2, NPHP1, EZR, LOC338667, WTIP, TJP2, COL17A1,
FLRT1, WDR1, CDCA3, MPP3, ILF3, ITGB3, LIMS1, CLDN2, FLCN, PTPRK, CNN2, CHAF1B, NECTIN4, DNMBP, EPB41L3, ADGRL3, KIRREL3, EPHA2, ILDR2, CDH18, DSG3, PDLIM1, ACTB, CDH6, FRMD4B,
KRT18, PCDH1, PXN, NECTIN1, PKP2, CRB1, SF3B4, UBA1, PTPRM, KIAA1210, JAG1, MARVELD2, CDH3, ECT2, AHI1, RAB10, GJC1, PGM5, STXBP6, CDC42BPA, PARD3B, PARD3, RHOA, ADAM17, TRIM29,
FBF1, FSCN1, GJB3, DSG2, DSC1, FRMD4A, CCN3, NIBAN2, ITGA5, NHERF4, F11R, SAPCD2, MTDH, CLDN1, PDLIM4, USP53, PKP1, TRPC4, CDSN, PAK4, NPHS1, FRS2, SCRIB, SH3BP1, DSC2,
DLG4, HPN, IGSF21, PALS2, HEPACAM, OCLN, ACTN1, RAPGEF2, DLG1, JCAD, NDRG1, SPTBN4, SDCBP, AQP3, PARD6B, CADM1, GJA4, ACTG1, SDCCAG8, LSR, TWF1, ALOX15B, FLOT1, CLDN5, NECTIN2
